ZNF230 (zinc finger protein 230)
Homo sapiens, ChEA3 tissue library, lymphatic

Content: genes co-expressed with the factor in samples of this tissue

Co-expressed genes (300):
ZNF2, ZNF850, KLHL27, RP1-76C18.1, FAM161A, GCM1, MTF1, AP006285.1, AP006285.2, H3P16, RP11-293B7.1, COL9A1, FAAP24, ZNF155, WDR20, C6orf163, ZNF343, ESYT3, MAK, ASPHD2, RP11-175P13.3, SLED1, ZNF169, TIPIN, RAC1P2,
SLC30A6, LYSMD4, CYB561D1, ZNF549, DBR1, RNF20, ZNF766, CCDC134, IPO7P1, HTN1, MTO1, ZNF630, COIL, TLCD3B, RP11-680G24.4, ARK2C, ASB3, CDKAL1, NSUN3, CFAP54, CNKSR2, UBXN2B, ST20, EIF4EP2, PDIA3P1,
TYW1B, PALB2, C1DP1, ATP5MC3, SLC26A8, SLFNL1, LIN54, RP11-93O17.2, AVL9, H3P6, MAST1, RP4-673D20.3, PRIM1, SCN11A, NFXL1, MBTPS2, GDPD1, CCNL1, IBA57, CH17-12M21.1, CHRNB4, TESK2, EYS, OLAH, TSGA10,
HINT3, LPAR4, H4C12, SMIM18, UTP11, ZNF431, LATS1, NIM1K, ATF4P3, KBTBD12, TREH, AC111200.2, ZNF426, CEP104, C3orf62, UBAP2, SERBP1P1, GAPVD1, KIF18A, BLM, EIF4A2, ACTBP11, ZNF70, HPS5, AVIL,
ANKRD36B, CCP110, HSPB9, NOP58, VWDE, MTCYBP32, SERINC4, GVQW1, PDZD7, SBNO1, SEPTIN14, RP11-124D2.7, RP11-20I23.1, LRRC40, DBF4P1, MCOLN3, GABPB2, SPATA33, MTATP6P26, ENPP6, FAM217B, ARB2A, ARMC8, LINC03042, SPATA2P1,
SEZ6, RP1-179P9.3, APOBEC2, GOSR1, MRPL37P1, EMC3-AS1, CHAF1B, PSMA6P1, KCNQ3, AC009967.3, ZNF257, DDX39B, ZNF90P3, FUT8, MKS1, TRIM60P19, RP11-617J18.1, FDPSP2, KCNC4, AC104057.1, CABP7, HYCC1, MAP3K2, RP11-360O19.5, CTD-3105H18.14,
MYT1L, DHX8, CEP126, ATRNL1, RPS6KA5, POU5F1P4, MAEL, MREG, NEDD4, USP14, ATP1B1P1, KLHL7, BANF1P3, INTS7, CCNB3P1, HUS1, DDX12P, CTD-3092A11.1, RP11-762H8.2, HSP90AA6P, RNF41, LLPH, ACRV1, YBX1P1, MTCO3P43,
KIAA0753, MTCO1P22, FEM1A, CTC-559E9.6, ZNF565, SNHG32, AHCYP4, H4C15, TRIM45, TRAPPC2B, HTRA4, FBXO42, RNASEL, RP11-203I2.2, SLC9A7P1, DCPH1, ARL6IP6, RP11-697H10.1, YWHAZP4, TPI1P1, ZNF552, ZNF611, SYT12, EID2B, CCAR1,
SEH1L, FNIP1, RP11-79L9.2, KCNH6, CHCHD2P6, ST8SIA4, ZNF177, AL021546.6, PCNPP5, YWHAZP2, KCNMB3P1, PHB1P5, TAS2R4, SPPL2B, LDHAL6FP, TMEM215, VPS41, LRTM2, TRIM68, POU1F1, AMER2, DPPA4, METTL5, RP11-475E11.9, RPL7P11,
RP11-529F4.1, NUP62CL, RP4-792G4.3, MTHFD2P1, PCDH8, KLHL10, NANOGP1, VTI1BP4, RP13-638C3.6, E2F3, RP5-837M10.1, HAUS6P3, SHC3, RP11-404F10.6, FAM227A, BCRP7, HYCC2, CBLL2, HNRNPCP6, SHISAL2B, RP11-234A1.1, RP11-389C8.1, IRS2, RP11-25J3.2, TMEM253,
POLR3DP1, AP4S1, SDR42E1, GAPDHP24, RP11-287D1.3, KLF2P4, RP11-301G23.1, AC006014.7, FAM90A17, EIF2AK2, GGPS1, EIF4BP2, SLC31A1P1, GTF2IP11, RP11-568G20.2, SNRPD2P1, THAP12P1, HMGB1P46, RP11-249L21.4, GRK7, RP11-552O4.2, OSBPL9P2, TAOK3, AC016734.2, ZNF791,
ADAM24P, COX19, MTCO1P21, RPS3AP39, ASB11, C9orf40, RP11-153M7.3, WBP1, C14orf132, DUX4L32, PTTG3P, SLITRK1, XPOTP1, RP1-136J15.5, MTND1P35, ZNF382, RPL18AP15, BARHL1, OTUD3, RP11-311D14.1, RP11-560B16.5, UNCX, UBE2V1P11, MC2R, RP11-20I20.1
